Organism: Drosophila melanogaster
Source: Alliance of Genome Resources disease annotations
Evidence codes: IEA electronic annotation

Associated genes (1):
- Coprox (Coproporphyrinogen oxidase): implicated via orthology, IEA based on CPOX (Hsa), Cpox (Mmu) | marker via orthology, IEA based on CPOX (Hsa)

Disease: hereditary coproporphyria
An autosomal dominant porphyria that is due to a deficiency of COPROPORPHYRINOGEN OXIDASE in the LIVER, the sixth enzyme in the 8-enzyme biosynthetic pathway of HEME. Clinical features include both neurological symptoms and cutaneous lesions. Patients excrete increased levels of porphyrin precursors, 5-AMINOLEVULINATE and COPROPORPHYRINS.
Identifier: DOID:13269
Synonyms: coproporphyria; coproporphyrinogen oxidase deficiency; CPO deficiency; CPOX deficiency; CPOX-related condition; CPOX-related disorders
Parent terms: is a digenic disease; is a acute porphyria; is a Hepatic Porphyrias
